Compounds and their targets, Probes & Drugs
Organism: Homo sapiens

PD128667: CRM1 (inhibitor; covalent)
KPT-251: CRM1 (inhibitor; covalent)
PD195008: CRM1 (inhibitor; covalent)
PD195191: CRM1 (inhibitor; covalent)
PHOSPHOCHOLINE: CRP (inhibitor)
KL044: CRY1 (binding agent; biochemical pActivity 7.2)
KL002: CRY1 (cellular pActivity 5.89); CRY2 (cellular pActivity 5.89)
LANOSTEROL: CRYAB (cellular pActivity 5.85)
Tyrphostin AG1433: CSF1R (biochemical pActivity 5.03); PDGFRA (cellular pActivity 6.22); PDGFRB (cellular pActivity 6.22)
SU4312: CSF1R (biochemical pActivity 5.34); PDGFRB (biochemical pActivity 5.43)
PD120462: CSF1R (biochemical pActivity 5.72)
PD120464: CSF1R (biochemical pActivity 5.72); POLB (biochemical pActivity 4.4); RORC (biochemical pActivity 5.28)
PD217990: CSF1R (biochemical pActivity 6.0)
PD005463: CSF1R (biochemical pActivity 6.85)
PD083088: CSF1R (biochemical pActivity 7.02); KDR (biochemical pActivity 5.98); FLT3 (biochemical pActivity 7.02)
cFMS Receptor Inhibitor II: CSF1R (biochemical pActivity 7.1)
PD120456: CSF1R (biochemical pActivity 7.3; cellular pActivity 6.44)
PLX647: CSF1R (biochemical pActivity 7.55); KIT (biochemical pActivity 7.8)
IMIDUREA: CSF1R (biochemical pActivity 7.6)
c-Fms-IN-2: CSF1R (biochemical pActivity 7.62; cellular pActivity 7.11)
cFMS Receptor Inhibitor IV: CSF1R (biochemical pActivity 7.77; cellular pActivity 7.12)
RA03546849: CSF1R (biochemical pActivity 7.8)
risimtinib: CSF1R (biochemical pActivity 7.82); FGFR1 (inhibitor; biochemical pActivity 8.68)
GENZ-882706(Raceme): CSF1R (biochemical pActivity 7.85)
JTE-952: CSF1R (biochemical pActivity 7.9); NTRK1 (cellular pActivity 6.58)
CSF1R-IN-1: CSF1R (biochemical pActivity 7.93); KIT (biochemical pActivity 7.22)
c-Fms-IN-8: CSF1R (biochemical pActivity 8.04)
BLZ945: CSF1R (biochemical pActivity 8.11); PDGFRB (biochemical pActivity 6.39)
CSF1R-IN-3: CSF1R (biochemical pActivity 8.65; cellular pActivity 8.47)
PD128726: CSF1R (biochemical pActivity 8.92; cellular pActivity 6.61)
c-Fms-IN-1: CSF1R (biochemical pActivity 9.1; cellular pActivity 9.1)
c-Fms-IN-13: CSF1R (cellular pActivity 7.77)
enrupatinib: CSF1R (inhibitor; biochemical pActivity 7.0); KIT (inhibitor; biochemical pActivity 7.0)
ARRY-382: CSF1R (inhibitor; biochemical pActivity 8.05; drug target)
AZ683: CSF1R (inhibitor; biochemical pActivity 8.22); SCN5A (biochemical pActivity 4.85); KCNH2 (biochemical pActivity 4.64)
edicotinib: CSF1R (inhibitor; biochemical pActivity 8.49; cellular pActivity 7.24; drug target); FLT3 (inhibitor; biochemical pActivity 6.72; cellular pActivity 6.72); KIT (inhibitor; biochemical pActivity 7.7)
compound 29 [PMID: 31934767]: CSF1R (inhibitor; biochemical pActivity 9.15)
elzovantinib: CSF1R (inhibitor; biochemical pActivity 9.92); SRC (inhibitor; biochemical pActivity 9.85); MET (inhibitor; biochemical pActivity 9.12)
PD243017: CSNK1A1 (biochemical pActivity 6.4)
IC261: CSNK1A1 (inhibitor; biochemical pActivity 4.8); CSNK1D (inhibitor; biochemical pActivity 6.0; cellular pActivity 5.59); CSNK1E (inhibitor; biochemical pActivity 6.0)
